# PEAR1

Organism: Homo sapiens
Source: miEAA, miRTarBase mature

microRNAs (13):
hsa-miR-203a-3p, hsa-miR-370-3p, hsa-miR-383-5p, hsa-miR-4645-5p, hsa-miR-4673, hsa-miR-4755-3p, hsa-miR-4772-5p, hsa-miR-4793-5p, hsa-miR-505-5p, hsa-miR-6827-5p, hsa-miR-6893-3p, hsa-miR-8075, hsa-miR-93-3p
